Organism: Danio rerio
Source: Gene Ontology annotations
Aspect: biological process
Evidence codes: IMP mutant phenotype

Genes annotated directly (1):
- tnfrsf1b (tumor necrosis factor receptor superfamily, member 1B): acts upstream of or within, IMP PMID:28379965

Further genes annotated to more specific terms (9):
adgrg1, pard3ab, adcy6b, adgrg6, adcy6a, lama2, dock1, chd7, il7r

GO term: peripheral nervous system axon ensheathment
The process in which a Schwann cell membrane closes around an axon in the peripheral nervous system. This can be a myelinating or a non-myelinating neuron-glial interaction.
Identifier: GO:0032292
Synonyms: ensheathment of axons in peripheral nervous system
Parent terms: is a axon ensheathment
Child terms with annotated genes: myelination in peripheral nervous system (9)
